Phenotype: crossover distribution variant
Species: Caenorhabditis elegans
Database: WormBase phenotype annotations
Description: The location-specific frequency of crossover events differs from that of observed in control animals, while the total number of crossover events does not significantly differ.
Identifier: WBPhenotype:0002086
Parent terms: is a crossover variant

Genes whose perturbation gives this phenotype (5):
- syp-1 (uncharacterized protein): (RNAi) WBPaper00044282
- syp-3 (Synaptonemal complex protein 3): (RNAi) WBPaper00044282
- syp-2 (Biogenesis of lysosome-related organelles complex 1 subunit 1): (RNAi) WBPaper00044282
- rec-1 (uncharacterized protein): (RNAi) WBPaper00048558
- slx-1 (Structure-specific endonuclease subunit SLX1 homolog): (allele) WBPaper00041482
